supranuclear gaze palsy
Homo sapiens, Harmonizome dataset GWASdb SNP-Phenotype Associations

A supranuclear gaze palsy is an inability to look in a particular direction as a result of cerebral impairment. There is a loss of the voluntary aspect of eye movements, but, as the brainstem is still intact, all the reflex conjugate eye movements are normal. (Human Phenotype Ontology, HP_0000605)

Link: http://jjwanglab.org/gwasdb/gwasdb2/gwasdb2/go_trait/HP:0000605
Set type: phenotype
Association: gene-phenotype associations by manual GWAS curation
Measurement: genetic association by data aggregation from genome-wide association and other genetic association studies

Genes (49):
- MAPT (microtubule associated protein tau)
- MOBP (myelin associated oligodendrocyte basic protein)
- IRF4 (interferon regulatory factor 4)
- EIF2AK3 (eukaryotic translation initiation factor 2 alpha kinase 3)
- STX6 (syntaxin 6)
- CD8B (CD8 subunit beta)
- SLCO1A2 (solute carrier organic anion transporter family member 1A2)
- CASP7 (caspase 7)
- ZDHHC14 (zDHHC palmitoyltransferase 14)
- GPC5 (glypican 5)
- KANK1 (KN motif and ankyrin repeat domains 1)
- PRKCE (protein kinase C epsilon)
- SLC2A13 (solute carrier family 2 member 13)
- SLC24A3 (solute carrier family 24 member 3)
- SHROOM3 (shroom family member 3)
- SSX2IP (SSX family member 2 interacting protein)
- CDKAL1 (CDKAL1 threonylcarbamoyladenosine tRNA methylthiotransferase)
- NIN (ninein)
- VAX2 (ventral anterior homeobox 2)
- WDR25 (WD repeat domain 25)
- CLSTN2 (calsyntenin 2)
- G6PC2 (glucose-6-phosphatase catalytic subunit 2)
- C19orf47 (chromosome 19 open reading frame 47)
- FXN (frataxin)
- NEGR1 (neuronal growth regulator 1)
- GUCY1A2 (guanylate cyclase 1 soluble subunit alpha 2)
- DUSP22 (dual specificity phosphatase 22)
- ETV6 (ETS variant transcription factor 6)
- CAMK1D (calcium/calmodulin dependent protein kinase ID)
- STAU2 (staufen double-stranded RNA binding protein 2)
- DDB2 (damage specific DNA binding protein 2)
- MADD (MAP kinase activating death domain)
- SFXN1 (sideroflexin 1)
- AKT2 (AKT serine/threonine kinase 2)
- CACNA1E (calcium voltage-gated channel subunit alpha1 E)
- EGF (epidermal growth factor)
- STK32B (serine/threonine kinase 32B)
- ARG2 (arginase 2)
- TCTN2 (tectonic family member 2)
- GAS7 (growth arrest specific 7)
- LRRK2 (leucine rich repeat kinase 2)
- HPSE (heparanase)
- AKR1C3 (aldo-keto reductase family 1 member C3)
- FRMD3 (FERM domain containing 3)
- TNS3 (tensin 3)
- EFNB2 (ephrin B2)
- UNC13C (unc-13 homolog C)
- FGF12 (fibroblast growth factor 12)
- NR1H3 (nuclear receptor subfamily 1 group H member 3)
